# LBX1 (ladybird homeobox 1)

Organism: Homo sapiens
Source: ChEA3 tissue library, lymphatic
Content: genes co-expressed with the factor in samples of this tissue

Co-expressed genes (300):
AC063976.1, RP1-81D8.4, CH507-42P11.2, BPIFA2, PAX2, PRAMEF4, CRYAA, CH507-152C13.3, SLC26A3, IL20, NKX1-1, RPS28P1, GHRH, UROC1, KRT87P, ITLN2, SLC22A31, CES1P1, IL25, CLCNKA, CYP19A1, RP11-302F12.1, UNC93A, ONECUT1, DPPA5,
FGF21, PCSK9, RAB40B, CKMT1B, ARSLP1, AC138647.1, ASS1P9, BCL2L10, CYP21A2, RP11-244K5.7, AC072061.2, SLC38A8, MTND5P18, WI2-2373I1.1, NXT1P1, RP11-401F2.2, MOS, GLDN, IL17D, SLC13A2, USP9YP36, HNRNPA1P21, RP11-654F3.1, OR4A44P, POM121L12,
OR4F5, AC138472.4, RP11-166J5.1, FGFR3P1, CTD-2356P16.6, NECAB2, ALDH1L1, RP1-63P18.2, PRODH, MTND4LP11, RNASEH1P2, USP9YP35, MPPE1P1, MTND3P8, FBXO27, HSD11B1, CBLN1, DLEC1P1, RP11-111G20.3, ART2BP, FAM166AP3, CYP2B6, OR8K4P, BANF2, IGFBP1,
UPP2, RP11-73B2.3, AC009963.4, PRAMEF33, DNM1, USP17L17, MTCO1P7, RP11-118M12.1, RP11-350E12.4, RP11-1113L8.2, MTND3P17, RP11-368M16.10, DMAC1P1, ASS1P7, RPL5P19, CYP3A7, CKMT1A, TCEA2, RP11-593P24.4, SULT4A1, FMO10P, PRAMEF10, PRAMEF15, SLC12A1, CAMK2N2,
RP11-68D16.2, GARIN3P1, TRIM50, FN3K, RP13-313G19.2, LHX3, AL133247.3, ELOCP24, RP1-139D8.6, CYP11A1, KRT128P, RP11-370I10.4, SLC22A17, CRIP3, OR4A43P, RP11-962G15.2, GTF2F2P2, SLX9P3, AC005040.3, OR7A1P, TMEM92, SAA2-SAA4, RP11-706C16.13, AC138517.5, NBPF21P,
DUSP13B, SPANXN3, DUSP9, CTC-360J11.7, RP11-350G8.4, PRYP6, RP11-248B24.5, TBC1D3, MRPL42P4, OR10J4, MED28P2, OR5M12P, RBMY2NP, MICF, RP11-559N14.6, KRT18P50, USP9YP26, AC005357.1, VN2R3P, FAM27E4, FTHL17, AC007325.2, RP11-73E17.3, RP11-588F10.1, RP11-497J7.4,
AC012354.8, RP11-282M24.1, AGGF1P6, CEACAM20, MASP2, C11orf98P1, CYP2A6, MT3, AC005034.2, VENTXP5, RP11-326K13.2, LHX5, RP11-144C9.1, VN1R11P, RP11-379P1.4, ZNRF4, OR7E130P, SLC15A5, LCN12, RP1-69E11.3, TMPOP1, CATIP, PCBD1, RP11-365O16.1, LL0XNC01-16G2.1,
AVPI1, MT1CP, GPR32P1, PCNAP4, SAA1, HSF2BP, OR7E156P, IGLV3-4, DUTP3, RP11-432M8.13, RP11-453D21.1, OR10J2P, CFAP90, VN1R48P, CYCSP42, RP11-244C20.2, ASB10, TEX44, AC010731.4, CCND3P2, SYT7, GPHB5, RP1-48J14.1, CTD-2350C19.5, FXYD2,
RP1-73A14.1, ATP6V0D2, MEMO1P4, RP3-393E18.3, OR6M3P, RP11-568J23.7, SLC38A3, TLE6, SIK1, SEMA3B, RP3-422G23.4, PSAT1P4, RP11-108K3.5, VAX2, BX842568.1, RP11-561C5.1, OR1D3P, GCSH, RP4-631H13.4, ASS1P4, AKR1B1P8, AC007967.3, RHOD, TRIM31, CEBPA,
MTCO1P39, GSG1L2, RP11-8L8.1, C16orf46, RP11-502M1.1, CTXN2, LPCAT2BP, RP11-633G11.1, RP11-340I6.4, EFNA1, RP11-218E15.1, HCFC2P1, RP11-336N8.2, CD14, DEFA10P, DUSP23, OR10Q2P, TRMT112P4, GAD1, OGDHL, GAS2L1P1, RP11-255A11.4, GLS2, RP11-291C6.1, AC087499.9,
PLPPR1, GKN3P, ACTR3BP5, NXPE2P1, PPP1R26P3, RP3-433G13.1, CEACAM18, RP11-279O22.1, HSD17B14, KRT8P2, RP11-813N20.2, RBMY2BP, FAM20A, NDUFA3P4, DNAJC19P8, OR2Q1P, RP11-351O2.2, NUP210P3, RP11-461O14.3, BPIFB2, RP11-747H12.3, OR4C5, INSIG1, CTC-344H19.6, ZNF734P,
CTB-50L17.14, PPARGC1A, CIMIP2C, TUBB1P2, PTGDS, GM2AP2, APOC2, ACNATP, AC092638.1, AC090774.2, RP13-492C18.1, KRT18P45, OR2AM1P, VN1R34P, RP11-654E17.2, OR5H5P, CTH, GRPEL2P2, RP11-362M19.1, SAA2, USP35, MSRB1P1, GUCY2GP, RP1-20N18.4, OR7E14P
